# GTF3C2 (general transcription factor IIIC subunit 2) (part 4 of 7)

Organism: Homo sapiens
Source: GTRD 20.06
Method: at least one ChIP-seq meta-cluster of the factor in the promoter, -1000 to +100 bp from the transcription start site

Bound genes, continued:
TP53INP2, DCPH1, PIK3IP1, B3GNT2, BASP1, BMPR1A, LIN28B-AS1, ENSG00000181355, ZDHHC8, MIR4734, DNAI7, ENSG00000280186, GSTM3, BNIP3L, TTC9, EWSR1P2, ENSG00000271525, ATP5MC3, ENSG00000278526, ENSG00000242970, PIK3R5, ENSG00000197182, ERMP1, KIAA0319L, NEMP1,
NUBP2, DNAH2, SLA, KIAA0319, AGBL5-AS1, TUBB4B, ZCCHC9, HEBP2, TRIM41, ENSG00000283421, ENSG00000279673, MRPL38, ENSG00000278181, TC2N, AC243965.2, MIER3, AC068389.2, PRAC2, TTC38, PCNX4, ENSG00000255883, AAR2, C2, SIGLEC12, RNF170,
ENSG00000227038, ENSG00000237021, MPHOSPH10, AC245052.1, RHEBL1, CCDC174, HECTD2, LINC01709, STK10, CLK2, MNT, KRTAP2-1, MYH10, CFL1P1, SUMO3, LRRC17, AC008763.1, RFX7, ENSG00000260007, BTN1A1, GPR176, ENSG00000235554, WDR55, AP003306.2, PPM1N,
ENSG00000261199, BLOC1S5, FAM168B, SYTL3, SMAD2, FIZ1, CES2, NME2, CPSF1, ZFP14, TUT4, FBXW9, MIR574, ERBIN, SAMSN1, ITFG2-AS1, CABCOCO1, AS3MT, PRR16, DHX32, NUDCD1, KLHDC4, RPL7AP77, DOK4, DYNC2H1,
BX323046.1, ZNF317P1, SLC71A1, ENSG00000184523, MYO1D, CDH24, FBXO39, CYP2C23P, ITGB1, AQP11, RNU6-1237P, TRIM3, CPNE7, TRGJP2, ARHGEF33, ENSG00000254944, LHX4, ENSG00000244171, ENSG00000260658, LOC124900471, PGA5, LINC02759, AL138966.2, VWA8-AS1, RPP25,
RNA5SP95, TRIM36, NDRG3, DYNLL1, WDR13, MTFMT, OTULIN, PITPNM2, CADM1, SDHAP4, RGP1, LTA4H, AC016027.1, HCN3, CRLS1, SCNN1G, KBTBD3, MICB, PHF19, ENSG00000255188, AL121790.2, ENSG00000280247, PIK3CD, SNORA38B, HUNK,
VCF2, GLRX2, CASP8, HMGCLL1, PPIH, ENSG00000254225, SLC4A11, LOC124906002, DIAPH1, ENSG00000261612, MCM3AP-AS1, UPK1B, ZNF540, MAPK11, STK3, OXSR1, DMTF1-AS1, ZNF483, ENSG00000234922, PTPRH, CHTF8, ALMS1P1, ENSG00000267552, FALEC, OSTC,
DSCR8, STRN3, NPAT, GALNS, TBC1D16, RRN3P1, EIF3L, ENSG00000260908, RAD51, EVPLL, ADORA2A-AS1, ENSG00000279129, AC092941.2, MAD2L1, ENSG00000250973, ENSG00000250900, ZFX-AS1, ENSG00000259774, LMBR1, RN7SL253P, ENSG00000200385, ENSG00000279257, MAP3K3, ENSG00000215177, C9orf43,
ENSG00000260282, MIR204, PSMG3P2, ANKEF1, DEFA9P, ZNF679, VPS4A, FASTKD3, HSPB2, CEBPB-AS1, ENSG00000249140, WFDC12, BCRP2, KAT2A, RN7SL452P, ZNF461, MATN4, MIR6815, ENSG00000279901, PRPF31, ENTREP3, OLFML3, TTLL7-IT1, EVPL, GFPT2,
LACTB2-AS1, PTGES3L, CHI3L1, ENSG00000145391, MGAM2, ENSG00000226933, SLC27A1, TET3, MRPL1, PTPN12, ENSG00000230310, BNIP3P44, STXBP5-AS1, ASCC3, WFDC2, TSGA10, SSU72, CENPA, IGLV1-44, INSIG1-DT, MIA2-AS1, DPEP1, FGFR3P4, TMEM158, ENSG00000274322,
GRAMD1B, UMPS, AP5S1, MRPS33, RPL7P16, NXF1, VDR, TRIM69, UBE3B, RNA5SP203, B3GALNT1, YIPF7, ENSG00000236476, RNA5SP41, TMEM258, CTAGE14P, HYAL2, TRIAP1, MAML2, HMGCS2, SCARA5, LOC105370047, DYNLT5, GMPR2, ENSG00000244676,
ENSG00000232380, NIPSNAP1, ENSG00000260347, CYB561, AC090844.2, PGAM5, THAP7-AS1, FCF1P3, POLDIP2, CPOX, AQP3, AC009137.2, LSP1, MIR5696, NDUFAB1P1, GATD1-DT, GIPR, LOC124900265, POLG-DT, DPEP2, ENSG00000259078, ENSG00000238150, AL158835.2, GNG2, ENSG00000265008,
ENSG00000228525, POLE4, PSMG3-AS1, ENSG00000283602, PFDN4, ENSG00000234568, RBMXL1, IPO5, DUSP22, BHLHE41, ENSG00000220986, CDK6, ENSG00000256044, WDR87, GTF2H3, ENSG00000233576, MKNK2, ENSG00000259788, OR13C9, ANKRD17-DT, ENSG00000237298, AP003555.1, ENSG00000274259, THRB, PTOV1-AS1,
RNU6-693P, ENSG00000264545, NREPP2, VAPA, ENSG00000258120, TMED7, VIM, PON1, PHLPP1, KAT14, TUSC1, CLCA2, PEAR1, DLG5, ZNF614, ALG11, MISO1, ENSG00000260101, NOP56, BIRC6, DSP-AS1, TMEM237, LRRK2, NUDCD2, GIMAP1,
TNFAIP3, MTAP, WTAP, PIH1D1, VAT1, ACTG1P25, PRKRA, MED24, TCERG1, RN7SKP148, ENSG00000145075, SLCO5A1-AS1, ENSG00000283138, ENSG00000256742, ENSG00000250711, TM9SF1, ATP10A, NIPAL4, MRPL33, TRIM5, SEMA6D, SHE, BRD10, MYO6, ZNF503-AS1,
TBC1D22B, NHS, RGS7BP, ZNF529-AS1, IGKC, GTF2A1L, RNU7-174P, AL109811.2, ARSD, ENSG00000270149, TRAF3, FAM86GP, ENSG00000267280, CERS5, PRTG, LINC02610, AC073641.1, MYO19, AC010618.2, TMEM127, AC104472.1, ENSG00000186854, RN7SL760P, RFX4, FAM117A,
MRPL34, BX005019.1, ADD3, PSMB4, RNA5SP359, SULF2, AL691432.2, PHF7, AVL9, SCNN1B, LARP7P4, TMEM51-AS1, FBXO15, ENSG00000181135, TIAM1, GABARAP, RN7SL399P, TNIP1, PRPF19, ENSG00000253779, CD3G, ADAM32, XK, ABO, FANCM,
SOWAHC, RUNX2, GLIS2-AS1, GLUL, ZNF143, ENSG00000243501, SLC25A11, RBMS1, PLEK, TRIM33, AC106795.3, PNRC2, Z93241.1, TCF25, SYMPK, RILP, ZBTB6, RBM22, ENSG00000197692, ZMYM3, ELL2P3, LOC107984948, LINC01514, RASL12, CSKMT,
RFC4, SGO2, ELAPOR1, YTHDF2, RN7SKP287, TAC1, SEPTIN7P2, ARFIP2, SYT17, KLC3, ENSG00000279683, KLRG1, MINPP1, GZF1, DUSP19, PIGK, MPV17, UBA52, TXN, CAMKV, TMEM116, TLNRD1, RBMX, CDC7, ENSG00000268266,
AKAP8, ESYT3, ENSG00000242097, ANO10, NPPA, RPS18P14, ENSG00000269469, TRPC6, ECHDC3, NICOL1, DCTN5, LEPROT, MIR1915, LAMTOR2, SNHG29, LGALS4, AL355112.1, NFE2L1-DT, PPP6R2, TDP1, FMC1-LUC7L2, RPL34P29, ENSG00000263293, ENSG00000236152, AC093249.2,
AL355482.1, ENSG00000225938, ENSG00000231856, MCCC1, BORA, SOD1, ENSG00000241456, LYRM4, RAB2A, APTX, CCDC106, RBBP5, CEP57L1, ENSG00000251333, ADAMTS10, POMGNT2, ENSG00000205100, GRID2IP, NUP93, CDK2AP2, ENSG00000224786, RNU6-1169P, PCGF1, NEFL, CPNE8,
ATP6V0E2-AS1, TRUB2, GALNT12, SAAL1, PRRG4, RNF149, HEXIM2, ENSG00000237379, FOXN3-AS1, AC079447.1, EML5, ENSG00000258893, ENSG00000236005, PTCH2, COL23A1, PREP, ZNF100, AF129408.1, ATPAF1, ENSG00000174715, DARS1-AS1, PHAF1, SLU7, ENSG00000276569, CNN3,
ENSG00000229386, ADAM30, PRKD3, MON2-AS1, ENSG00000215124, PENK-AS1, PLXNC1, CAPN2, FAM219A, MAK16, QTRT1, ENSG00000254481, CASP6, ATP6V0CP3, LETR1, TMA7B, ZNF875, RN7SL771P, DPP4, MCMBP, KANK1, ENSG00000241438, KIF20B, AC091053.2, SRSF9,
ENSG00000279067, LOC101928093, UBASH3B, SLC19A1, MCOLN3, BCAP29, RARA, CIP2A, ENSG00000260992, PNRC1-DT, TAF8, C2CD5, AL162713.1, HNRNPL, GLTPD2, SAMHD1, AC092376.1, LAPTM4B, SCHLAP1, PRRC1, PDE5A, ZNF227, EPS15L1, ENSG00000232118, CLEC4OP,
TMEM52B, ENSG00000280104, DHX8, RUNX1T1, ADGB-DT, BCRP8, DFFB, ZDHHC1, ENSG00000270236, SPDEF, AC112907.3, ABCD4, PON3, RN7SL353P, TRNT1, PRANCR, TPRKB, VPS11, DNAAF9, LINC02613, FOXJ1, ZFP30, GPNMB, ENSG00000273249, SLMAP,
RN7SL457P, KLHL32, NBPF25P, ENSG00000213003, ERCC5, CSGALNACT2-DT, CASP10, RF02164, RAB3D, ENSG00000224616, ENSG00000186301, CEP295, VPS16, AC055764.2, ACTR3C, PSRC1, RNU5E-4P, OPN1LW, TRIB2, LARP7, SMAP2, SMAD6, EIF2AK1, ENSG00000250362, OSM,
E2F3, AC100827.4, ENSG00000260209, ITGBL1, SNHG33, ENSG00000238018, ENSG00000233197, ZNF77, THBD, LMNB1, ZNF143-AS1, H2AZ2-DT, ENSG00000269037, LOC101929408, KIAA1755, USP12, TRIM45, AL353581.1, LRRC57, RNU1-105P, RXYLT1, FKBPL, LINC02901, TEN1-CDK3, TMTC4,
ZSCAN10, MIR4665, SPRED2, GPBP1, EXO1, UGDH-AS1, SPPL3, DDX19B, DOCK6, WARS2-AS1, EVI2A, CCT6P2, TEX48, DNAJC5B, PLOD2, AC137936.1, ESR2, METTL18, H2AC12, AC005332.4, STEAP2-AS1, SLC11A2, ISG20, SERBP1, TMEM63B,
INSYN2B, GAK, ENSG00000251161, CUL2, H2BC3, RBM15, MAP3K20-AS1, KAT6B, ELSPBP1, LOC105369167, ENSG00000213205, EIF4G1, ENSG00000232342, C5orf15, MPZL1, DUS4L, EXOC3L4, BAZ2B, LCE1B, MIR5691, NLGN1, AL451049.1, CD99L2, PNKP, TMEM178B,
H4C1, MTMR3, SLC25A39, KRT18P66, FNBP1L, ENSG00000268230, PIKFYVE, SLC16A5, POU6F2-AS1, PPP1R9A-AS1, RNA5SP85, LIN37, TOMM20, RNY3P13, WASH3P, ENSG00000282206, WDR37, COMMD2, C2orf72, THSD7B, ENSG00000261220, MYO1B, RPL5P7, HOXA10, FLYWCH1,
FCSK, ANKRD9, BRF2, LOC124904701, PDCD2P1, ZNF573, AC008906.1, ENSG00000280852, RNA5SP176, ENSG00000227036, LTBP4, RNA5SP124, POLR2C, MKLN1, TSPAN9, NDUFA6-DT, ENSG00000254150, PXYLP1, CRLF1, PYGM, DCBLD2, LINC02747, AC025442.1, XRCC5, RN7SL395P,
DIABLO, ELP3, RBFOX1, GHITM, UPK3B, PPM1F, PMS1, AC012676.3, LOC107986277, AOC1, AOPEP, RNU4-83P, BRMS1, GMNC, LOC101926948, LINC01275, FAM149A, TMPRSS9, AC091133.3, AC004257.1, ZC3H13, H2BC26, ENSG00000176700, ENSG00000249738, ASGR2,
GTF3C5, THOC7, TRMT61B, SLC25A21, POU6F2, AC009509.2, ENSG00000256717, UTS2B, AL121906.1, KMT2A, LINC01738, GANC, ENSG00000271526, TMEM45B, UGCG, MIR1244-2, WBP2NL, PTPRN, PTPRG-AS1, PRR15, ENSG00000263326, ENSG00000247735, ALG3, DHODH, EFCAB13,
LYPLA1, AL121782.1, ABCC10, TRABD-AS1, XPNPEP3, CDV3, LBX1, ENSG00000227962, RNU6-1039P, ENSG00000214455, SNORA63E, STAT6, TFF2, TMX4, ZNF213-AS1, ASB6, REV1, GPR3, CWC22, GPR152, ENSG00000254080, NDFIP2-AS1, VWFP1, ENSG00000224897, ENSG00000269139,
PPRC1, CEP55, C10orf95-AS1, PTOV1, SNORA22B, SERINC5, EPC1-AS1, SDC1, LINC00471, SPTLC2, RPS11, CPXCR1, ENSG00000279054, RN7SL393P, RNU6-148P, TLCD5, TPX2, MIR6828, SHFL, RPL32, AKNA, ENSG00000229497, RPL18A, RPUSD3, CYLD-AS2,
CALD1, AC005082.1, SSRP1, SRPX, MIR3939, TSR3, ENSG00000282728, ENSG00000253535, CCDC71L, DDX47, AC051649.1, ENSG00000228169, ERC2, LINC02192, FKBP1B, NAF1, ZNF106, ENSG00000213450, COL1A2, DGCR5, LOC105370777, CHUK, NID1, PSMD8, ZFP28,
AC135048.3, LINC01356, DEF6, FAM114A1, TARS3, RNASEH2A, DAAM2, Vault-3, SF1, LINC01450, F10-AS1, ABCA3, ENSG00000279306, LINC02148, ACVR1B, HMGN4, ENSG00000213228, ANKRD17, PKM, ZFYVE19, CDCA3, ABCC13, SCAMP1, ENSG00000259433, ZFYVE27,
ENSG00000229473, ADAMTS5, ENSG00000257094, PAK5, HCG18, RORA, CGRRF1, CUEDC2, PHOSPHO1, NKD1, SMG7-AS1, SINHCAF, POLD2, RAB40B, DZIP3, ADCK5, PDCD2, HMBOX1, ATG3, ZNF300P1, LOC101928596, CCDC74B, ACVR1, CD47, SOCS2,
CCN5, MAP7D2, INVS, PHF14, MAFA, MPP2, ZAR1L, SEC61G, OAZ3, SNX8, ENSG00000249116, ENSG00000280211, SLC66A3, ENSG00000236437, DEFB130C, SPPL2A, ENSG00000236352, RPSAP17, DACT3, MTR, CCDC125, HK2-DT, UBL7, SEMA4F, COPB2,
ENSG00000242687, EXOSC6, AL354811.1, RTN1, PAWR, HDIP1, DCAF6, MIR99AHG, MRPL30, ITGA2B, ACVR2B-AS1, OTUD6B-AS1, ADGRG4, RN7SKP76, TIMM10, RNU6-1007P, TRHR, ZNF184, ENSG00000239256, S100A10, EEF1AKMT2, FOXD3, ENSG00000271086, ZNF704, KCNIP1,
SLC25A31, PIK3AP1, PEF1, LBHD1, ENSG00000277544, SHMT1, ENSG00000261420, ADNP, MYORG, ZNF205, PLA2G4E-AS1, ENSG00000265313, ENSG00000243491, AC010223.1, IFI27L1, TMEM106B, CTAGE12P, ENSG00000259522, MRPS25, MAP2, LOC124900193, RNU6-1090P, METTL5, KIF14, DYSF,
MXRA7, PTGES3L-AARSD1, STRIT1, RPL37A-DT, ID3, ISLR2, ANKS6, MTCO3P10, TAF1A, MAST1, ENSG00000233109, UCKL1, RAB11FIP1, UCK1, MIR193BHG, ENSG00000227540, ENPP3, ALG1L9P, RXRA, RNU5E-1, ENSG00000234811, ELMOD1, GRID1, FBXL3, MRM3,
ENSG00000278934, SLC41A3-AS1, ANP32E, AL157932.1, ZBTB45, ZNF559-ZNF177, AL357054.3, LINC01856, NOSTRIN, AL606537.1, ENSG00000183022, OR5P4P, CNTN5, ENSG00000239944, DLEC1P1, ALG1L1P, ENSG00000276664, RDH10-AS1, KDM8, ENSG00000270367, ENSG00000254286, POR, ZZEF1, MCTP2, ADAMTS1,
AC092468.1, AC009108.3, PAQR9-AS1, AC009120.2, GNPTAB, ZNF473, ENSG00000226468, ENSG00000279491, SULT1C4, TLR5, SGK2, ENSG00000177337, AC079612.2, MIR103B1, PCDHB17P, TFB1M, AC104123.1, CCL28, ASB1, PLPPR1, RNU6-625P, C6orf62, LMLN, ARL1, ENSG00000250162,
BICDL1, PRIMA1, PMS2, USP30, CLPTM1L, ZC3H4, KIAA1143, DHRS9, APOL2, ASPH, FGFR2, LOC100420990, ENSG00000250715, CLDND1, ENSG00000237980, DCTN1, AC092755.1, STK17A, CCZ1P1, NEO1, NHEJ1, NFKBIA, RNU6-845P, KCNIP2, FAM185A,
CCDC88A, VAMP8, LPGAT1-AS1, ENSG00000273536, BCAR1, ENSG00000279401, LOC124900204, RNU6-1080P, CCDC25, RBM18, SCAMP3, RBBP6, ANKHD1, ENSG00000255780, CCDC63, PEX14, PITHD1, CUEDC1, MIR210, DUSP18, DNAAF3, TEDC1, TRIT1, PIMREG, CCDC71,
ENSG00000231525, SLC17A5, CHI3L2, PSEN1, ENSG00000224040, PTK6, MT-TR, FOLH1, AC037441.2, CUL4A, CYB561A3, ENSG00000234274, STN1, ENSG00000274295, SLC28A3, OLMALINC, PLA2G4C, SPECC1, RPL15P16, COMMD7, AC034102.3, UBE2DNL, ENSG00000277502, SYBU, ANKRD65,
CLN8, AL355075.4, CDO1, EPB41L2, LINC02225, AL023806.1, AL109837.2, AC079352.1, ANO1, DYNLRB1, ENSG00000237584, GZMK, ZNF600, MIR3150BHG, ZNF557, KRTAP19-4, RPL30, AOX2P, PRKCI, ENSG00000228286, ENSG00000269038, Z95114.4, ENSG00000240006, MIR5191, TICRR,
SNORD89, CEP85L, FZD4-DT, FOXO1, GPSM2, PAX2, KIR2DL4, LINC01139, DLK2, RFX1, TRIM43CP, KATNBL1, SLX4, ENSG00000225138, C5AR1, TRBV7-9, FLT1P1, ENSG00000226043, EPN2, EMILIN2, ERC1, MYO18A, TMEM272, WDTC1, ENSG00000233457,
KIF1B, ENSG00000248457, ENSG00000282413, RND2, CNST, FERMT3, RPS6KA4, HAX1, ENSG00000225358, ENSG00000174977, LOC100288637, KAT5, ZFP36L2, THAP12, HMGN3-AS1, ENSG00000228928, ENSG00000249740, AC131009.2, ENSG00000234983, AKR1A1, EEF1A1P23, RECQL, SPAG4, MATN1, ENSG00000229046,
CPE, RBM7, PRDX2, EP400, FAAP100, FUT8, SPAST, ATP8B1, GOLGA1, EFNA1, ENSG00000267002, ENSG00000268744, GNB3, ENSG00000267676, AC020907.4, RASGRF1-AS1, TMEM143, AC025262.1, COX4I1, THBS3, TFG, PSMA8, RN7SL488P, ST8SIA5, AGPS-DT,
ARHGAP8, ENSG00000229612, ENC1, ENSG00000279836, AC130343.2, ENSG00000261431, ENSG00000274934, TTLL9, ETFRF1, CXorf58, CNIH2, SDHB, PDXDC2P-NPIPB14P, GFRA2, SIRT2, ENSG00000251537, GTSF1, HSPA6, ENSG00000213786, ENSG00000262526, C6orf120, RNA5SP448, TCEA1, CIB3, MTPAP,
PDGFA, AC105265.4, ENSG00000253320, AC009061.1, PFKFB3-AS1, KRT18P55, ENSG00000280890, SLC7A6OS, HEPH, ARL8B, ENSG00000213721, RN7SL789P, EFEMP2, EPS8L1, BCL2L14, TRMT10C, GFY, ALPL, PDIA3, DDX18, SLC17A3, CDK18, ENSG00000230097, MT-TT, CYB5D1,
CHRDL2, ENSG00000235354, STIMATE-MUSTN1, SPMIP7, CTPS2, LURAP1, LOC101926964, HIPK1-AS1, ARHGEF19, KCNH5, TACR3, CERT1, ENSG00000259215, MT-TL1, OTUD5, ENSG00000223657, LCA5, RPL35AP10, FAH, ENSG00000279611, AKAP7, C1GALT1P3, AKAP2, MPHOSPH8, BLOC1S3,
SLC3A2, C1QTNF9, MTCH2, TJP1, MORC2, TNRC18, SRSF6, CLCN1, SETDB1, KPNA2, MAP3K12, TUG1, ALKBH7, TRIM37, DDX1, ENSG00000243193, FAM193B, SMARCAD1, ENSG00000270067, AL121890.3, NR2C2, GOSR1, ENSG00000271888, PLAA, LOC101926907,
TFEB, MAP2K4P1, AL365361.1, PLEKHG6, ZNF507, TUFT1, COX15, ATM, LRP5, LMOD2, TADA2B, ENSG00000231881, PPM1M, LINC03025, ANG, ENSG00000176912, ENSG00000248652, LINC02153, ANKMY1, C5AR2, PYURF, DAPL1, ATP2B2-IT1, SPART-AS1, SLC35F6,
ENSG00000231655, SLC16A1, TTC33, AC114730.1, ATP1A2, ENSG00000165121, ENSG00000273297, C1orf50-AS1, CIBAR1, STKLD1, MTMR10, DNAJA2-DT, GK5, FBXO34, PGD, ENSG00000250971, ZHX1, CCDC85C, TIMM21, DNTTIP2, C9orf40, MRTFB, ZNF570, SLIT3, ENSG00000197536,
EIPR1, C3orf85, TSHZ3, IRGM, PLSCR3, ENSG00000230647, SCPPPQ1, ENSG00000259228, AC084211.1, TMC8, PHF5A, CEP72, RPS19BP1, PCF11, AC008735.4, ANAPC5, CNKSR1, ENSG00000228948, ENSG00000272657, SLC33A2, CRELD1, TRPM8, ITGA9, CDH13-AS2, UBR3,
NSUN4, COL8A2, PTPN21, LTBP3, MBD6, ENSG00000268784, TRMT10B, CCDC137P2, ARHGDIA, OSBPL8, LRP2BP, IL27, PIP4K2B, ATF4, NFE2L1, FRG1-DT, NPC2, METTL23, AC124067.2, LOXL3, ARHGEF2-AS1, IGSF11, HMX2, CASC3, ENSG00000260469,
GRAMD4, MAPKBP1, PDE6G, BX284668.6, STXBP1, SNRNP25, PSMA7, HERC5, TAS2R2, ENSG00000280046, CYFIP2, RIPOR1, MIR659, ENSG00000237352, ZNF70, ARHGEF39, ARHGAP17, MBIP, GORASP2, ENSG00000260735, LYPLA2, SLC36A2, RGS20, ENSG00000260576, ENSG00000259826,
RASSF2, CEP192, ENSG00000222974, CUX1, UBR1, IQGAP2, EPHA5-AS1, TAF2, GPS2P2, ENSG00000279109, CRYBG1, MIR1289-1, ZNF770, ENSG00000227513, PHAX, CGB2, ANGEL1, ZNF25, YAF2, SGPL1, CEP95, TRIM35, ANKRD53, CHD9, BRD9,
OR51Q1, LOC124904434, ENSG00000234624, ENSG00000278683, NR4A2, RN7SL525P, LUC7L2, PHKG1P1, AGBL3, ENSG00000256103, RAB35-AS1, MTRF1LP1, MTCL1, P2RY6, SLC13A5, MIP, MIR9-3HG, ENSG00000225869, EDRF1, SLC36A4, RNVU1-31, RNU7-170P, RIMKLB, LOC100420765, STAG3,
ENSG00000224093, AC084809.1, SNRPA1, C22orf15, RCOR3, MTCL2, VAX2, RNA5S17, PIGZ, DTWD1, ENSG00000255507, ENSG00000279198, C4orf33, ENSG00000227634, ENSG00000224829, TANC2, MIR597, ENSG00000270132, C12orf43, CACNB4, HORMAD1, SLC3A1, EDEM3, CELF2, ATAD3A,
NUDT3, ARMC10, ENSG00000224080, EFCAB7, MIR4668, CABP1-DT, ZNF219, LOC105371083, INCA1, ZNF594-DT, CPT1B, PPIE, ENSG00000233243, OLFML2B, CKAP2L, ENSG00000163156, OOSP1P1, ENSG00000281010, RASSF1, ENSG00000271380, HAVCR1, ODF2, PXDN, ENKD1, PNPLA2,
C8orf88, NALCN, ZNF202, SWT1, DENND4A, RNU6ATAC7P, SCGN, NUTM2B-AS1, SMOX, GPHN, SEPHS1P6, NIBAN1, ENSG00000225625, PSMA5, ENSG00000250618, NIPA1, STPG1, CCDC77, ENSG00000235957, KPNA3, KSR2, SETMAR, ENSG00000272869, ENSG00000271113, NXT2,
ENSG00000156273, ENSG00000256007, PNMA8A, NPM1P25, ENSG00000226056, ANKRD27, BPNT1, EPHX4, MRPS31, ISLR, FOXD1, ADAM29, ENSG00000228816, RPS13P1, RNU6-1197P, TLCD1, ALG8, EXOC3, LINC02218, ENSG00000257155, NCOR1, ENSG00000230185, ENSG00000224157, DHX35, GAS6-DT,
ENSG00000279579, AC006115.1, LAMTOR5-AS1, MMP2, HIKESHI, AL353803.4, AC231533.1, ZFP28-DT, PABIR3, RN7SL267P, DPYSL3, ENSG00000234108, CRYBA2, ENSG00000220240, TIMM8A, LOC124900516, LOC100418723, AC007834.1, ATG16L2, ABHD12, ENSG00000213050, MAF1, GFM2, TFDP1, GRB7,
AC018648.1, ENSG00000232161, SLC25A3P1, AL355773.1, ENSG00000260714, ZSCAN31, NEMP2, TTC1, PPIL6, ENSG00000265257, DDX28, LOC124900425, AC003102.1, PYGL, ENSG00000259280, RAD51C, ENSG00000246250, ARHGAP4, PTK2, NUDT1, ENSG00000280744, SEC13, ENY2, C11orf65, SYTL2,
AC025580.3, ENSG00000231715, ANP32B, MIR378A, ZNF618, DMAP1, HIF3A, BBS1, NIT2, ARID3B, LOC100419847, ELF3, TTC14, PTMS, RSL1D1, UEVLD, CUTALP, LIG1, ARF4, ASNSD1, TMUB2, ATG101, CTTN, PXDNL, ITPK1,
LAIR1, CHAD, SSUH2, AL157904.1, TANGO6, ENSG00000215802, RNF212, AL590644.1, DOCK8, HM13, LINC02361, SIX1, ANAPC7, TSLP, TMEM147, SNORA71D, ENSG00000259753, AC244453.2, ENSG00000230682, PDXDC2P, ZNF584, ENSG00000230614, ADCY9, TLE5, MIR3189,
ENSG00000233225, VKORC1L1, ANKRD33, MRPS35, COPRS, IGKV6D-41, AC121338.1, CYBC1, RWDD3-DT, ANKRD10, RNA5SP363, IL17D, TTF2, ATP5F1E, AF067845.5, EVI5, INSIG2, CGNL1, YY2, BAG6, MAPRE2, IVD, ENSG00000229204, NPSR1, MIR4277,
FAM217B, SIRT7, ECE1, ENSG00000224100, EPCIP-AS1, POFUT2, GPR137, TRBV7-1, MIR4470, TMEM39A, GPR199P, AC003070.1, BAZ1B, H2AC25, LETM1, P2RX5, ENSG00000232104, ZFTRAF1, PARD6B, GAS2L3, ENSG00000217783, IL4R, SEPTIN7, ENSG00000244346, AC018926.2,
ZNF442, ENSA, LINC01485, TRBJ2-6, MIR3692, GOLT1B, SPDYC, SNX15, ZC3H14, SLC25A6, TMEM14C, SOCS5, FJX1, C11orf96, CXCL2, WASHC2FP, LOC339966, RSPRY1, TRBV23OR9-2, RNA5SP431, CMTM4, ENSG00000268889, ENSG00000263300, ENSG00000248867, ENSG00000244571,
ENSG00000235655, RTCA, LRMDA, AC087277.2, PCDHB1-AS1, ENSG00000254213, LRRC7, ENSG00000258677, ENSG00000249562, MFNG, MARCHF8, TOX2, SLC37A3, KCNAB2, AC073575.2, PPAN, AP000547.3, ARHGEF1, AL121583.1, ATP2A3, CBL, RRAGA, AL359694.2, HOXD8, KCNJ4,
AGO1, ENSG00000251254, AC091588.1, ZNF3, MFSD12, SACK1B, LINC01874, GNG5, CFAP418-AS1, TRPV4, C1orf210, MEF2A, PAIP2, ELAVL1, MMP11, LINC02882, AEBP2, PARP2, RUNDC1, PGBD4, DZANK1, MIS12, ENSG00000188185, LOC100129949, LRRC19,
CAND1, ENSG00000223117, MLLT6, HDHD5, PDCL3, SAYSD1, CYP2T1P, SNHG5, ENAHP1, BLCAP, R3HCC1L, GDI2, PPCS, LOC100128093, ENSG00000249773, ENSG00000270714, ENSG00000226415, LOC124900208, EXTL3-AS1, TBC1D8, TMCC1-DT, BHLHE40, PIGC, AL512347.1, AC015849.2,
APH1A, ENSG00000261965, CAPN5, CTNNA3, FBXO46, ENSG00000234043, MYSM1, RNF227, TTC9-DT, AC068189.1, RNU6-7, G6PD, ENSG00000266296, USHBP1, SYT11, ENSG00000275944, CSGALNACT2, NADK, ZIC2, CIRSR, ENSG00000235629, ING4, MGC16275, ENSG00000264187, TRIM27,
MRPL14, SMC2, PRUNE1, ENSG00000130703, ENSG00000213962, PURA, HMGN1P8, DYNLT2, ENSG00000229101, UBE2V2, WNT10A, SEPTIN7P9, LEKR1, ENSG00000282827, KRT18P34, ENSG00000229862, CHIT1, CCDC34, ENSG00000251802, LOC100421165, P2RY12, ANGEL2, STK32C, ENSG00000224078, SIDT2,
ENSG00000237478, WDR76, TEX30, MYZAP, ENSG00000235967, ELMO3, LOC124900217, SMARCA4, AC114980.1, TMEM273, ZDHHC5, KIF15, CIITA, PPM1K, AC040904.1, RNA5SP441, HAPLN1, DAGLB, RNU7-20P, SYNPO, RNU7-143P, AC027644.3, AC096649.1, RALB, TMEM109,
CRISPLD1, OCIAD1, LINC01606, EDF1, USP41P, MBD4, RNF111, ENSG00000283549, TRAPPC4, FAM91A1, ENSG00000237620, AC023078.1, EFCAB5, FLCN, ENSG00000281655, C9orf85, MS4A8, FASTKD4, RNA5SP451, TRAPPC2L, IFT172, ZNHIT1, ATP6V1FP1, RAB20, ESM1,
SLC4A2, ENSG00000280367, TEX14, ENSG00000226967, DUSP14, LINC01395, CAST, ENSG00000254984, MIR136, LOC102723324, USP8, BBC3, ENSG00000279363, STXBP2, SPATA2L, ZNF521, UQCC1, PSMB9, DEPDC7, C1QTNF6, POM121, ACADM, C11orf24, ENSG00000253133, RBMXL2,
MYH9-DT, ENSG00000263096, DLX6, B4GALT2, PHF6, MED13, QDPR, DNAH12, LINC00237, APC, TMEM269, MCF2L2, ZNF516, AUP1, RABGGTB, BMS1P4, HOMER2, IRF5, TMEM218, GNA11, NEIL1, ENSG00000249312, CRMP1, AHI1, ENSG00000272981,
CPN2, AC020910.5, LSG1, ENSG00000257433, GUCA2A, PPL, NMNAT3, RPL10, REXO4, NAAA, SMG8, ENSG00000228318, CLPTM1, ENSG00000244245, ITCH, LMNTD1, FBXO2, GTF2E1, LINC01623, POLR3K, ENSG00000271784, LZTS3, ANK1, CLPX, LOC102724446,
SLFN12, ENSG00000196096, FGFR1OP2, ENSG00000244088, TSC22D1, UBAP1L, LINC00652, KLF6, NRIP1, KCNAB1-AS1, LAMP5-AS1, MIR30D, SH3GL1, GTF2I, SLC10A7, PDE8A, EAPP, LINC01843, FGD2, SAR1B, OR10D3, MIR130AHG, ENSG00000227508, ENSG00000228958, PPP1R13L,
GPS2P1, ZBTB12, ZBTB35, THAP9-AS1, CDC16, KHSRPP1, AC097461.1, FEM1A, ATXN7L3, PIH1D2, SNORA80A, TMEM117, LINC00466, SLC37A4, ATP8B3, C11orf98, AC026458.2, KEAP1, CXCL3, PTPN22, RPAIN, RFWD3, ADK, AL035706.1, AC125494.1,
AMN1-AS1, RPL13AP25, KEL, LOC124909376, ZNF488, VRTN, AC069280.1, HCG27, B9D1, NTHL1, CEP162, PHYKPL, ZMYM2, MAP4K5, ENSG00000233203, COPB1, CIAO2A, ENSG00000202260, OR6K3, MRPS11, AFG2A, ENSG00000108442, RPL23A, CZIB, ENSG00000276991,
SPESP1, EMC4, KIF4B, DNAH7, RBBP7, DOCK2, AC004241.4, LINC02855, ENSG00000264148, KCNJ10, DOP1A, NAGPA-AS1, LINC02724, BCCIP, ACKR2, RNF139, AL590666.1, RPL13P5, ENSG00000278388, MAP2K5, PHLDB3, MRPS30, NPAS4, EIF4G3, RANBP17,
KCNK13, ATIC, PON2, KCNG4, AL139081.1, RC3H1, MRFAP1, ZNF516-DT, LINC01482, TXNDC5, EIF3D, FIGNL2-DT, RBL1, MAD1L1, MOCS2, ZNF691-DT, ARMH1, USP13, MIR4765, TMEM38A, RCCD1, DROSHA, ASXL2, ANKRD35, WDR91,
AK9, FGF13, HOOK3, CREB3, RPL3, RNF185, BMP3, AC011445.1, F11-AS1, MYNN, ENSG00000218676, MRPL19, NOX4, ENSG00000253067, ARHGEF2, VMA22, PIGU, FANCD2, RSPH14, LINC01483, MPDU1, PPM1K-DT, RPL27AP6, EID2B, HDLBP,
CPA4, ENSG00000259354, FBXL12, EEF1B2P8, NDUFAF5, RNF157, ENSG00000254843, AVEN, MPC2, CHP1, ENSG00000229921, SRA1, VWDE, FAM135A-AS1, CALM2, LGALS3BP, EIF3G, STRIP1, IL6-AS1, RPS28P5, AC128687.2, RUSF1, ZNF782, AJ009632.2, GAREM1,
RHEX, DUSP28, LRRCC1, IAH1, MAGEL2, SLFN12L, CYP2AB1P, ALKBH4, POFUT4, ZNF669, SPIRE2, MIR335, TMEM256P2, GGN, FAM89A, RNU6-1309P, CAPN7, CYC1, MAP3K5-AS1, ATG9A, NOMO1, IPO8P1, PTDSS1, PANK1, FKBP1A,
ENSG00000214460, ENSG00000260493, DDX6, LINC00324, ENSG00000251439, ENSG00000224448, AP4B1, LOC124902769, RNU6-63P, EML1, TWNK, AGGF1P9, AC009522.1, ENSG00000277524, RNA5SP151, ANKRD36C, C20orf203, ENSG00000242073, AC093503.1, ALDH16A1, ICA1L, AC100778.3, ATP6V0D1, TRIM60, ENSG00000249465,
RDX, SLCO5A1, ENSG00000272410, ENSG00000229421, HS6ST1, COL25A1-DT, LDLRAP1, H3C5P, NDUFS7, ENSG00000279705, HMGCR, HCG15, QPCT, MALAT1, ACAD8, RPL7A, AC007216.2, UNC5D, RNA5SP378, ENSG00000228711, ENSG00000238290, PRKACB, MRM2, LGALSL, ZPBP2,
RPS6KA2, TBC1D4, ZNF775, RNA5SP227, LOC339298, SLC9A6, TAF6L, TMEM248, FAS, ENSG00000220157, RUSC2, ENSG00000272994, SDC2, KIRREL3, FRAT1, CAPN1, RUBCN, RRM1, HIGD1A, RNU6-647P, TASOR, MKRN2OS, ENSG00000254779, PPP1R16B, UBALD2,
RPA3, AC012508.2, RNU6-1003P, RHOG, EIF3J, ST6GALNAC2, RPL9P15, DRC12, RCAN3, DNAAF1, GLYR1, CLINT1, BLTP2, CNOT3, RPL7AP47, ARHGEF38, PRKCSH, C21orf58, CYP2R1, BMERB1, RN7SL2, AC008734.2, TXN2, RTN4R, BROX,
PMS2P4, ZNF414, PDCD10, ABHD11, EZH1, LOC105370455, TRPV5, ENSG00000206120, WDR11, CREB1, PRNP, ARNT2, CHP2, ENSG00000249112, AC007906.1, ENSG00000266943, CST4, CCDC163, ENSG00000234494, DHX29, BMF, CCDC126, PRKCE, AC136475.5, AXDND1,
MAN2B1, SUPT7L, SBF2, CSE1L, DERA, AL135905.1, SETX, NAV1, MPZ, NDUFV3, ENSG00000217408, AC023632.6, TBC1D1, RBM39, ENSG00000267245, KMT2B, AC104653.2, AL392046.1, RNF126, SPACDR, SAP130, MRPS34, AC025283.2, MYO5C, ENSG00000253676,
BMP1, AP3B1, TRMT13, FBXW5, DNAAF4, COX8CP1, RIMOC1, TFF3, ANKLE2, SPMIP3, NCBP3, FUS, ATP5IF1, ENSG00000249808, FAM86LP, AC138646.1, AP2A1, AC055822.1, ATG4C, AC018511.2, TAFA2, LOC375196, ENSG00000256566, KPNA7, ETV6,
RPAP2, ENSG00000217585, NDUFC2-KCTD14, GLI2, STRADA, VPS25, SLC25A28, LCP1, TLE4, NT5DC4, IGHV3-79, ENSG00000237749, AC125257.1, DKK1, RAPGEF4, GRIA4, KDELR2, RPL4P4, ENSG00000224418, CREB3L2, ENSG00000205360, RN7SL549P, ENSG00000219201, TRIM7, COPG1
